positive regulation of glucose metabolic process
Gallus gallus, Gene Ontology annotations

Any process that increases the rate, frequency or extent of glucose metabolism. Glucose metabolic processes are the chemical reactions and pathways involving glucose, the aldohexose gluco-hexose.

Identifier: GO:0010907
Synonyms: positive regulation of glucose metabolism
Parent terms: is a regulation of glucose metabolic process; is a positive regulation of carbohydrate metabolic process; is a positive regulation of small molecule metabolic process
Regulates: positively regulates glucose metabolic process
Child terms with annotated genes: positive regulation of gluconeogenesis (10); positive regulation of glycogen metabolic process (10)
Aspect: biological process
Evidence codes: IEA electronic annotation

Genes annotated directly: involved in, IEA (4):
A0A8V0YJ50 LOC107051846 SLC45A3 LOC101750560

Further genes annotated to more specific terms (17):
- GCG (glucagon)
- ARPP19 (cAMP regulated phosphoprotein 19)
- IGF1 (insulin like growth factor 1)
- CTDSPL2 (CTD small phosphatase like 2)
- PRKAG2 (protein kinase AMP-activated non-catalytic subunit gamma 2)
- PCK2 (phosphoenolpyruvate carboxykinase 2, mitochondrial)
- DDB1 (damage specific DNA binding protein 1)
- INSR (insulin receptor)
- PCK1 (phosphoenolpyruvate carboxykinase 1)
- SIRT1 (sirtuin 1)
- FOXO1 (forkhead box O1)
- PPP1CA (protein phosphatase 1 catalytic subunit alpha)
- PTH (parathyroid hormone)
- PHKA1 (phosphorylase kinase regulatory subunit alpha 1)
- GCK (glucokinase)
- DYRK2 (dual specificity tyrosine phosphorylation regulated kinase 2)
- PRKAG1 (protein kinase AMP-activated non-catalytic subunit gamma 1)
